forebrain neuron development
Gallus gallus, Gene Ontology annotations

The process whose specific outcome is the progression of a neuron that resides in the forebrain, from its initial commitment to its fate, to the fully functional differentiated cell.

Identifier: GO:0021884
Parent terms: is a central nervous system neuron development; part of forebrain neuron differentiation
Child terms with annotated genes: pyramidal neuron development (2); hypothalamus gonadotrophin-releasing hormone neuron development (2)
Aspect: biological process
Evidence codes: IBA biological aspect of ancestor; IEA electronic annotation

Genes annotated directly (3):
- LHX6 (LIM homeobox 6): involved in, IBA
- RAPGEF2 (Rap guanine nucleotide exchange factor 2): involved in, IEA
- LHX8 (LIM homeobox 8): involved in, IBA

Further genes annotated to more specific terms (4):
- NRP2 (neuropilin 2)
- SEMA3E (semaphorin 3E)
- UQCRQ (ubiquinol-cytochrome c reductase complex III subunit VII)
- ZMIZ1 (zinc finger MIZ-type containing 1)
